Organism: Rattus norvegicus
Source: miEAA, GO Annotations indirect mature

microRNAs (1):
- rno-miR-195-5p

microRNA set: amyloid fibril formation (GO:1990000)
